# DNA double-strand break processing

Organism: Schizosaccharomyces pombe
Source: Gene Ontology annotations
Aspect: biological process
Evidence codes: IBA biological aspect of ancestor; IEA electronic annotation; IGI genetic interaction; IMP mutant phenotype

The 5' to 3' exonucleolytic resection of the DNA at the site of the break to form a 3' single-strand DNA overhang.

Genes annotated directly (10):
- ctp1 (CtIP family endonuclease): involved in, IMP PMID:19139281; IMP PMID:19752195; IMP PMID:19911044; IMP (part of double-strand break repair via homologous recombination) PMID:21931565; 1 more
- exo1 (exonuclease I Exo1): involved in, IGI with rad50 PMID:12861005; IMP PMID:21931565
- fft1 (histone chaperone/ATP-dependent chromatin remodeller Fft1): involved in, IBA
- fft2 (protein Fft2): involved in, IBA
- fft3 (protein Fft3): involved in, IBA
- mre11 (Mre11 nuclease): involved in, IMP PMID:19139281; IMP PMID:19752195; IMP PMID:19911044; IMP (part of double-strand break repair via homologous recombination) PMID:21931565; 1 more
- nbs1 (Mre11 complex BRCT domain subunit Nbs1): involved in, IMP PMID:19752195
- pxd1 (protein Pdx1): involved in, IGI with exo1 PMID:25203555
- rad50 (DNA repair protein Rad50): involved in, IMP PMID:19752195; IMP PMID:19911044
- rqh1 (RecQ type DNA helicase Rqh1): involved in, IMP PMID:21931565; IEA

Further genes annotated to more specific terms (1):
rec12

Identifier: GO:0000729
Parent terms: is a DNA metabolic process; part of double-strand break repair
Child terms with annotated genes: meiotic DNA double-strand break processing (3)
